# PD129316

Organism: Homo sapiens
Source: Probes & Drugs

Targets (11):
- GRIA1 (glutamate ionotropic receptor AMPA type subunit 1): biochemical pActivity 7.16
- GRIA2 (glutamate ionotropic receptor AMPA type subunit 2): biochemical pActivity 7.16
- GRIA3 (glutamate ionotropic receptor AMPA type subunit 3): biochemical pActivity 7.16
- GRIA4 (glutamate ionotropic receptor AMPA type subunit 4): biochemical pActivity 7.16
- GRIN1 (glutamate ionotropic receptor NMDA type subunit 1): biochemical pActivity 5.41
- GRIN2A (glutamate ionotropic receptor NMDA type subunit 2A): biochemical pActivity 5.41
- GRIN2B (glutamate ionotropic receptor NMDA type subunit 2B): biochemical pActivity 5.41
- GRIN2C (glutamate ionotropic receptor NMDA type subunit 2C): biochemical pActivity 5.41
- GRIN2D (glutamate ionotropic receptor NMDA type subunit 2D): biochemical pActivity 5.41
- GRIN3A (glutamate ionotropic receptor NMDA type subunit 3A): biochemical pActivity 5.41
- GRIN3B (glutamate ionotropic receptor NMDA type subunit 3B): biochemical pActivity 5.41
